# Mouse Motor Cortex-subclass-Layer 5 Glutamatergic Neuron, Extratelencephalon-Projecting

Organism: Mus musculus
Source: Enrichr library Azimuth 2023
Set type: marker genes of a cell type
Resource: https://azimuth.hubmapconsortium.org/

Genes (9):
Dscaml1, Galntl6, Gm2164, GM28928, Pex5l, Ralyl, Robo1, Sgcz, Tox
